spinal disease
Homo sapiens, Rat Genome Database disease ontology annotations

A bone disease that is located in the spine.

Identifier: DOID:0060564
Synonyms: spinal diseases
Parent terms: is a bone disease
Child terms with annotated genes: spondylocostal dysostosis (7); atelosteogenesis (2); dropped head syndrome (1); lethal congenital contracture syndrome (12); chronic recurrent multifocal osteomyelitis (10); autosomal recessive cerebral arteriopathy with subcortical infarcts and leukoencephalopathy 2 (1); vertebral hypersegmentation and orofacial anomalies (1); spondyloepimetaphyseal dysplasia (28); acromesomelic dysplasia, Maroteaux type (2); achondrogenesis type IA (1); X-linked spondyloepiphyseal dysplasia tarda (1); autosomal dominant osteopetrosis 2 (1); Klippel-Feil syndrome (8); KBG syndrome (6); spondylosis (6); high grade glioma (1839); spondylitis (45); Platybasia (2); Spinal Curvatures (338); Spinal Osteophytosis (1); Ossification of Posterior Longitudinal Ligament (2); Intervertebral Disc Displacement (18); Spinal Osteochondrosis (3)
Further genes annotated only to more specific terms: 2189
Evidence codes: IAGP association of genotype and phenotype; ISO sequence orthology; ISS sequence or structural similarity

Genes annotated directly (3):
- FLNB (filamin B): IAGP PMID:14991055
- PENK (proenkephalin): ISO PMID:11501038
- TSC1 (TSC complex subunit 1): ISS from MouseDO
